# lagging strand elongation

Organism: Schizosaccharomyces pombe
Source: Gene Ontology annotations
Aspect: biological process
Evidence codes: IBA biological aspect of ancestor; IEA electronic annotation

The process in which an existing DNA strand is extended in a net 3' to 5' direction by activities including the addition of nucleotides to the 3' end of the strand, complementary to an existing template, as part of DNA replication. Lagging strand DNA elongation proceeds by discontinuous synthesis of short stretches of DNA, known as Okazaki fragments, from RNA primers; these fragments are then joined by DNA ligase. Although each segment of nascent DNA is synthesized in the 5' to 3' direction, the overall direction of lagging strand synthesis is 3' to 5', mirroring the progress of the replication fork.

Genes annotated directly (6):
- cdc17 (ATP-dependent DNA replication ligase Cdc17): involved in, IBA; IEA
- adl1 (DNA ligase): involved in, IBA
- pol1 (DNA-directed DNA polymerase alpha catalytic subunit POL1): involved in, IBA
- dna2 (DNA replication endonuclease-helicase Dna2): involved in, IEA
- cdc1 (DNA-directed DNA polymerase delta subunit Cdc1): involved in, IEA
- pcn1 (DNA polymerase delta processivity factor): involved in, IEA

Further genes annotated to more specific terms (9):
- cdc24 (DNA replication protein Cdc24)
- cdc27 (DNA polymerase delta subunit Cdc27)
- cdc6 (DNA-directed DNA polymerase delta Cdc6)
- cdm1 (DNA polymerase delta subunit Cdm1)
- fml1 (ATP-dependent 3' to 5' DNA helicase)
- fml2 (ATP-dependent 3'-5'-directionality DNA helicase fml2)
- mcl1 (DNA polymerase alpha accessory factor Mcl1)
- mgs1 (DNA replication ATPase)
- SPOM_SPCC737.07C (DNA polymerase alpha-associated DNA helicase A)

Identifier: GO:0006273
Parent terms: is a DNA strand elongation involved in DNA replication
Child terms with annotated genes: DNA replication, Okazaki fragment processing (7); mitotic DNA replication lagging strand elongation (6)
